Organism: Caenorhabditis elegans
Source: WormBase anatomy annotations

Genes expressed here (2):
- C50F4.6 (Cold-shock protein): enriched, WBPaper00061340; WBPaper00061651
- jbts-14 (Transmembrane protein 237 homolog): enriched, WBPaper00061340; WBPaper00061651

Genes expressed here: enriched, WBPaper00061340 (297):
agr-1, AH9.3, air-1, air-2, apr-1, aqp-6, arrd-1, asp-4, aspm-1, ast-1, atz-1, bath-38, bmk-1, brd-1, bub-1, bub-3, C02B10.3, C03D6.9, C04A11.2, C05G5.5, C06E1.1, C06E7.4, C08F1.10, C08F1.6, C09G4.4,
C16B8.4, C24H12.1, C24H12.2, C27A7.5, C36B1.14, C39B5.2, C39E9.12, C40A11.4, C43D7.8, C46C11.4, capg-2, cav-1, ccb-2, cdc-25.2, cdh-12, cdk-1, cdk-4, cdl-1, cdt-1, cec-5, cec-8, ced-11, ced-4, ced-8, ceh-31,
ceh-32, ceh-43, ceh-8, ces-2, chaf-1, cht-1, citk-1, citk-2, cks-1, clc-31, clec-113, clec-266, coel-1, col-111, cpf-1, crim-1, csc-1, ctf-18, ctf-8, cutl-20, cutl-29, cya-1, cyb-1, cyb-3, cyd-1,
cye-1, dex-1, div-1, duxl-1, dyf-7, E01G4.5, E02C12.11, ect-2, elof-1, enee-1, epg-8, erh-2, F19B10.1, F19G12.1, F19G12.3, F21D9.11, F22E5.20, F26F4.8, F33H2.3, F40G9.6, F44F1.6, F45E4.6, F48E3.6, F49B2.9, F53H1.4,
F54D5.5, F54E7.9, F58F9.1, fbxb-10, fbxb-100, fbxb-102, fbxb-105, fbxb-111, fbxb-18, fbxb-37, fbxb-41, fbxb-42, fbxb-43, fbxb-44, fbxb-45, fbxb-54, fbxb-65, fbxb-66, fbxb-70, fbxb-8, fbxc-18, fbxc-19, fbxl-2, frm-2, frm-4,
fzy-1, gcna-1, gfi-3, gmn-1, gogo-1, ham-1, hcp-1, hcp-2, hcp-3, hcp-4, hcp-6, her-1, hil-2, hil-3, him-10, his-24, hlh-3, hmg-1.1, hmg-1.2, hmg-6, hrpa-1, hst-2, htz-1, ify-1, igcm-3,
igcm-4, ins-2, ins-3, K02B12.2, K03H1.7, kbp-1, kbp-2, kle-2, klp-19, knl-2, knl-3, kvs-2, lelo-3, lem-3, let-418, let-504, lin-17, lin-32, lin-35, lin-53, lipl-7, lron-11, M01B12.4, M01D1.12, M03B6.4,
M110.9, mab-20, mcm-4, mcm-7, mdss-1, mel-28, mes-4, mis-12, mix-1, mom-5, mzt-1, ncam-1, ndc-80, nop-1, npp-16, nssp-59, nssp-75, orc-1, orc-3, pcn-1, pif-1, plk-1, pola-1, pold-2, pri-1,
pri-2, psf-3, pup-2, R04A9.7, rab-10, rabr-1, ral-1, rba-1, rfc-3, rfc-4, rif-1.1, rig-5, riok-1, rnr-1, rsa-1, rsa-2, sap-49, sas-5, sas-7, scc-1, sdz-10, sdz-14, sdz-4, sdz-9, sem-5,
set-1, sgo-1, shc-2, ska-3, skpt-1, skr-19, skr-21, sld-5, smc-3, smc-4, smrn-1, smu-2, snr-3, sox-2, spd-2, spdl-1, sptf-1, sto-1, sws-1, swsn-4, swsn-9, T04D1.2, T04H1.5, T05H4.11, T14F9.2,
T16A1.10, T23C6.4, T25E12.6, T27A1.2, tag-342, tba-6, tbb-4, thk-1, toe-2, tofu-6, top-2, tost-1, tpxl-1, ttc-5, ugt-50, unc-39, unc-61, unc-84, unc-86, ung-1, vab-3, W04A8.1, wapl-1, wee-1.3, Y17D7C.6,
Y17G9B.2, Y23H5A.2, Y27F2A.8, Y37E3.30, Y41D4A.3, Y45G5AM.7, Y46G5A.8, Y47D3A.1, Y47G6A.31, Y51H4A.1, Y51H7C.15, Y64G10A.7, Y69A2AR.28, Y71F9AL.6, Y71F9AL.7, Y75B8A.18, Y94H6A.3, zen-4, ZK1248.19, ZK930.6, ztf-11, zyg-1

Genes expressed here: enriched, WBPaper00061651 (184):
aqp-2, arl-3, attf-2, B0205.13, B0222.1, bbs-2, bbs-5, bbs-8, bbs-9, C01G12.7, C06B3.6, C25E10.11, C27A2.8, C30F8.3, C30H6.12, C32D5.7, C33A12.4, C33B4.4, C34B4.4, C34B4.5, C35E7.11, C49G7.10, C53C7.5, cab-1, cfap-20,
che-13, che-3, cyp-29A2, cyp-33C8, cytb-5.2, D2023.1, DC2.5, dep-1, dmd-6, dyf-1, dyf-13, dyf-3, dyf-6, E02A10.3, eat-4, eef-1G, enpp-1, F10E9.1, F14D7.12, F20G2.6, F21C10.3, F23A7.8, F28D1.6, F36H9.2, F38B7.3,
F41H8.1, F42E11.3, F44E5.4, F44E5.5, F44G4.7, F46A8.13, F47B10.3, F49E8.6, F57B1.9, F58B4.6, fbxa-24, flp-16, flp-25, flp-4, flp-5, flp-7, glb-24, gpa-3, gpc-1, gst-24, gst-5, H41C03.2, his-37, idpa-1, ift-20,
ift-74, ift-81, ifta-2, ins-18, irld-34, irld-40, irld-42, K02D3.1, K02F2.5, K07C11.10, klp-13, lgc-20, linc-7, lit-1, lurp-4, mdl-1, melo-1, mks-2, mksr-2, ND1, nhr-100, nhr-188, nhr-45, nlp-1, nlp-82,
nssp-56, nssp-63, ocr-2, odr-4, osm-10, osm-12, osm-5, osm-6, pghm-1, pmk-3, pnc-1, prdx-2, ptb-1, R02F11.2, R102.2, R13H4.5, rfip-1, rgs-2, rgs-3, rgs-7, rol-6, rpl-12, rpl-23A.1, rpl-27, rpl-7A,
rplp-1, rps-16, sra-37, sra-38, srb-12, sre-42, srg-53, sri-21, srj-26, srp-6, srr-4, sru-1, sru-7, srw-145, srw-17, srw-19, srx-129, srx-135, srx-38, srx-45, srxa-6, srxa-7, srz-10, T01A4.9, T01C8.3,
T02G5.3, T05G5.5, T09E8.4, T21E8.5, T23B3.6, tct-1, tos-1, ttll-11, ttr-16, ugt-56, unc-54, W05H9.3, wdr-54, xbx-3, xbx-9, Y102A11A.9, Y17D7B.10, Y22D7AL.16, Y37D8A.6, Y38F1A.4, Y38H6C.24, Y41C4A.17, Y41C4A.22, Y43F8B.2, Y94H6A.10,
Y9C2UA.1, ZC13.2, ZC132.11, ZC132.3, ZC132.9, ZK380.6, ZK512.7, ZK54.3, ZK813.5

Further genes annotated to more specific terms (257):
amt-3, amx-1, anoh-1, arl-13, arl-6, arrd-4, bbs-1, bbs-4, bra-1, C02H6.3, C04F6.7, C27A7.3, C27A7.8, C49A1.1, cank-26, ccep-290, ceh-100, ceh-13, ceh-14, ceh-21, ceh-23, ceh-30, ceh-38, ceh-39, ceh-41,
ceh-44, ceh-48, ceh-57, ceh-58, ceh-74, ceh-79, ceh-82, ceh-88, ceh-89, ceh-9, che-11, che-2, che-7, ckr-1, clc-6, clhm-1, cnx-1, cog-1, cyp-33C11, daf-10, daf-4, dgs-1, djr-1.2, dkf-1, dmsr-1,
dmsr-9, dop-5, dyf-11, dyf-18, dyf-19, dyf-2, dyf-5, egl-36, egl-43, egl-5, exc-7, F07B10.4, F13H10.9, F14F9.3, F15A4.5, F21H7.16, F27C1.11, F27C1.13, F38B7.10, F38B7.11, F41E7.9, F47G4.5, F48E3.9, F49E12.8, F54E2.5,
F54E2.9, F56C3.4, F57B1.1, F57C7.4, F57F4.2, F59A3.13, F59B10.2, famh-161, flp-34, fmi-1, fut-1, gcp-2.2, gcy-12, glp-1, gpa-1, gpa-13, gpa-14, gpa-15, gpa-18, gpa-2, gpa-6, gpa-9, H12D21.11, H41C03.3, hasp-1,
hlh-14, ida-1, ift-139, ifta-1, inx-13, inx-19, K04D7.6, K08H10.10, kqt-3, lad-2, lin-29, lin-41, linc-56, lite-1, lurp-3, M04D8.5, M04D8.7, M163.5, maph-9, mapk-15, mir-124, mks-3, mks-5, mks-6, myrf-1,
ncr-1, ncs-1, nekl-1, nekl-4, nhr-157, nhr-167, nlp-58, nlp-7, nlp-88, nphp-1, nphp-4, npr-1, npr-45, npr-5, nsy-7, odr-3, odr-8, osm-1, osm-3, osm-9, pax-3, pdf-1, pdf-2, pdfr-1, peli-1,
pkc-1, qui-1, R10F2.4, rom-2, rpi-1, scd-2, ser-3, ser-4, sgk-1, sid-3, snai-1, sra-12, sra-14, sra-39, srab-11, srab-20, srab-8, srb-17, srb-2, srb-3, srb-6, srd-10, srd-16, sre-27, sre-43,
sre-54, srg-25, srh-128, srh-129, srh-130, srh-142, srh-15, srh-18, srh-21, srh-218, srh-230, srh-240, srh-269, srh-270, srh-28, srh-30, srh-5, srh-74, sri-26, sri-30, sri-45, sri-5, srlf-33, srm-4, srp-2,
srsx-27, srsx-28, srt-70, sru-12, sru-2, sru-30, sru-32, sru-8, srv-15, srv-27, srv-5, srx-105, srx-110, srx-125, srx-14, srx-97, srz-1, srz-4, srz-45, srz-56, str-135, str-52, str-84, str-90, sul-2,
T06G6.3, T28F3.9, tat-6, tax-6, tba-5, tkr-2, tmem-17, tmem-218, trak-1, trpa-1, tsp-4, tsp-5, tub-1, twk-25, unc-36, unc-9, vab-15, W05F2.7, W09H1.1, wdr-60, xbx-5, Y102A11A.2, Y51A2B.2, Y53G8AL.1, Y55D5A.1,
Y55F3C.17, Y57A10C.9, Y62H9A.10, Y73B6A.16, zchc-1A, zfh-2, ZK105.8

Structure: PHB
Neuron class of two phasmid neurons, type B.
Identifier: WBbt:0007808
Parent terms: is a chemosensory neuron; is a phasmid neuron
Child terms with annotated genes: PHBL (338); PHBR (168)
